Organism: Mus musculus (genes given as human orthologs)
Source: Harmonizome dataset Allen Brain Atlas Adult Mouse Brain Tissue Gene Expression Profiles
Set type: tissue
Association: gene-tissue associations by differential expression of gene across tissues
Measurement: gene expression by in situ hybridization

High expression (317):
SLC9A2, SPINK8, ARL15, PKP2, TOMM34, DOCK4, CTTN, ARHGEF26, PSMC3, RCHY1, AK4, NSMCE3, ARPC5, KLK8, STIM2, FIBCD1, SEMA3E, CHRD, GPR161, SSTR4, SH3RF1, PRKAG2, FAAH, SLC36A2, CSTF2T,
LRRN2, ZER1, PTPRG, FOXG1, KSR1, ARHGAP39, RBM22, IQGAP2, LPL, SIPA1L3, RGS14, CNIH2, SEPTIN9, RAB3IP, ERN2, ELFN2, ZDHHC23, GNPTAB, FLAD1, NMT1, PRRC1, GRIN2A, EFNA3, KPNA3, GABRB3,
BRAF, NEUROD6, TGFB2, ELK1, TNRC6C, ENTREP2, RAB8B, PLXNA1, KIF1C, ARHGEF25, NR4A3, GABRA2, DYRK2, PCDH20, CNKSR2, RPL22, CAMK1D, CCBE1, KCNJ6, RAPGEF2, ZNF277, SNX2, COQ8A, CLOCK, LATS2,
CACNG8, ARF3, EHD3, PORCN, SLC4A7, MRPL11, SLC26A4, FYN, DLAT, ACTR3, SHISA6, SH3BP5, MATN2, DHX33, ABI1, ADCY9, PFN1, BORCS5, RNF182, NUMBL, KIAA1191, SERTM1, NRP1, ZRANB3, IL1R1,
FKBP8, GALNT17, ZEB2, ATP6V1D, IPO11, DDHD2, CD8A, MMD, ORAI2, PARP1, MICAL2, CHST11, EPS15, ABCE1, NAA35, ZNF706, IFNGR2, PFKL, PRKCA, ATP13A3, EPHA4, GRIA1, FOXN2, FER, ABHD17C,
PDE11A, MINDY3, ZFC3H1, TAOK1, NFKBIZ, GABRA5, MRPL53, MMD2, FBXW4, FGFR1OP2, SLC1A1, CAMTA2, ZDHHC7, THPO, RMND5B, GNG10, GNAQ, OCIAD2, BCL9, MYO5B, CLSTN2, ALAS1, DNAJA4, LCLAT1, CERS1,
OGFRL1, PPM1E, DARS1, MAS1, EPHA7, DIO3, HABP2, UNC5A, CSNK1A1, ADAM15, C2CD5, GSE1, CDC26, UBE2G2, U2AF2, HTR3A, CAMKK1, TMEM167B, NPY2R, MAPK7, PPFIA2, NGF, CD40, BRD9, TPM3,
CRMP1, WBP11, CRIM1, SRPK1, KCNQ2, SUSD6, MTMR1, ACSL4, SLC44A5, ZNF182, CPOX, ISCA1, MIMS2, IP6K1, SLIT3, QTRT1, HARBI1, ALOX12B, TRPC4, AKT3, SLC9A4, HNRNPAB, DCTN2, NFIB, CBL,
CDH11, RNFT2, MBLAC2, TIPE3, PYGO1, TNFRSF25, PCGF6, ROCK1, BTBD9, CHST2, HUNK, NR3C2, MRPL30, CDC42SE2, KCTD13, KBTBD2, CPT1C, ZNF830, TAB2, FAM220A, RIPOR1, ST6GALNAC2, GMPPB, GALNT18, MCUR1,
PIK3R2, EPN2, MGAT4A, TLE1, GPKOW, TMEM8B, KBTBD7, ADORA1, GPT2, SCHIP1, THYN1, KCTD12, EXOC6B, THBS3, NARS2, ZHX3, AGO1, ENSA, AHDC1, NSD3, TUBGCP2, MRTFA, AK5, IPMK, PLPPR4,
FBXO34, TOR1A, PIP5K1A, DDN, KIFBP, POLR2G, WASF1, MTX1, SRSF6, DSCAML1, MAPK8IP2, RTP4, SND1, ACVR1, ADNP2, MFAP3, FRZB, TSPAN13, DNAH9, DNAJB11, KCTD6, GOLGA2, MPV17, ADD1, EGLN3,
HEBP1, DHRS7B, ITGBL1, LAPTM5, GSPT1, KLHL2, COMMD1, MCU, PLPBP, TELO2, SF3B3, SKIC8, RECQL4, ACAP2, RNF2, RNF167, TCF4, RMC1, RPS6KB1, EXOC4, HIPK4, VPS35, HDAC1, NAT14, SORT1,
BCL11A, TBC1D1, PTP4A2, AKAP13, NXT1, LCT, ISLR2, SLC50A1, LRFN2, LGI1, FBXW11, SKIC2, CRLF1, H2BC4, CCNG2, ESYT2, SENP3

Low expression (278):
TAS2R41 LOC101929327 CD48 GPR153 MRGPRD IL22RA1 MEI1 KLHL25 LY96 SCGB3A2 RASA4 OGFOD3 PBK TCF21 CTNNA3 IMMP2L MAPK12 FXYD4 ILDR1 FERMT3 CCR2 SLC10A2 SLC8A3 ARHGEF15 PLD1
GIPC2 CCL1 PEAR1 TLR2 R3HDML NOVA1 SESN3 SOX17 SLC12A3 GPR6 GSTCD ZSCAN10 SLC22A2 UTS2 CYP39A1 MZF1 TAS2R46 NRG2 GRIA4 SLC12A1 ACSM4 MICAL3 GPR141 DYNLT5 ETNPPL
KRT26 IQCF1 GPR119 GRIP2 CACNG4 RRM1 OAS2 KCNT1 POLK CCNO ZNF627 SLC45A2 LIPE RINL GPR139 LGR5 TMTC4 CACNA2D2 PACC1 WDFY4 MINAR1 PLCXD2 DNLZ TTC39A CCR3
HIP1R ABCC12 GBX2 ANKRD34C GCNT2 SLCO1B3 BTC BMX PDE6D APC2 PADI4 MBD3L1 HCAR2 TINAG CUX2 BLVRA WHRN CAMK2D LPIN1 CRISP2 MARVELD3 SPP1 SKAP1 VWA5B2 MYOT
HCRTR2 ARRB1 LOC730159 ITGA10 MBOAT1 MMP1 MBD5 BRCA1 FBXO3 UNC45B TIMM22 SLC10A7 FHIT GNAT2 XIAP GALNT12 FKBP6 RIPOR3 GPX5 LOC100505478 DDHD1 TMEM236 MAB21L1 PMCH OSER1
GOLT1A ALMS1 IRAK3 SPATS1 SLC67A1 ESYT1 VWA8 SCAPER HHATL PAIP2B SLC6A18 HOXB13 ZNF516 CPA6 LIMS1 BPI PTF1A LSM12 CLDN7 PBX3 LLPH LRIG3 CDH7 DCT SAMD11
ACLY CNTN5 ZNF658 ZNF595 EVL FGF12 UBD MYO10 KYAT1 DSG3 GMNN GPR156 HLX AANAT FRS3 GRK5 HOXC6 GK2 CSDC2 BCL2 RASSF2 FIGLA NCAPG2 SEPTIN10 MACROH2A2
LOC102723899 DLST FAM219B CNGB3 SAMD3 DNMBP TUT4 GABRR1 EBF2 TAPBP GUSB ATOH1 TIGD4 NPHP3 SLC5A12 NRL HOXD10 AKAP12 DENND2C LOC81691 ELMO1 AXDND1 GOLT1B ZNF385A SLC40A1
ZNF208 RND1 ADCY10 BHMT2 RBMS1 RTL8B ADORA3 FIGN PRUNE2 LMAN1L FAM209B ADAMTS5 LYZL6 EPPIN-WFDC6 SPTLC2 PILRA IL33R PAX3 PPP3R2 IFT27 HMGB4 ZNRF1 ZSCAN29 RCAN2 FAM20C
UGT2B17 PI4K2B MTHFD2L KAT2B VAT1L SPINT4 MAPK6 ZNF598 ZNF384 SPRYD7 MYOM2 HSF4 TMEM39A SAMD4A S1PR2 TTF2 PRPS1L1 COL16A1 TMEM41B APLN GTF2IRD1 RHAG PCSK7 ARID1A RIMOC1
LSP1 MYC PACSIN2 PHACTR4 C16orf95 ALS2CL CIDEB LANCL1 ISL1 LRRC8A LFNG KIF5A POLD1 IRF7 SLC9B2 BPIFA1 ZNF618 NHERF2 PDGFRL PIGV KCNH2 SCNN1G PTH VPS37A NOC3L
RET MSL1 HOXB2

Set: superficial stratum of CA
